Transcription factor: MYT1 (myelin transcription factor 1)
Species: Homo sapiens
Database: ChEA3 tissue library, urinary
Content: genes co-expressed with the factor in samples of this tissue

Co-expressed genes (300):
KASH5 SRRM4 HOXB13 RPL23AP66 ATP2B3 FAM120C RP11-334L9.1 BORCS8 CHRNA2 TREML2 AGGF1P8 ACTG1P17 HSPA9P1 CTB-95D12.1 IRAK1BP1 RP11-12A20.7 RPH3A RP4-791C19.1 ATP4A RP11-697N18.1 RP11-1217F2.1 CTB-52I2.4 MEIOSIN OR7E59P MTND5P10
MTHFD1P1 AC013470.6 CACNA1F RP11-23F23.3 RAP1BP1 RP11-185N2.1 PTBP1P PLA2G7 BRAFP1 DNAJA1P5 NUCKS1P1 DMRTC1 AL138479.3 POTEKP RP11-386M24.4 MTRNR2L13 GRK6P1 RP1-146I3.1 RP11-295H24.3 RP4-764D2.1 NPM1P49 EIF5P1 IPO7P2 RP11-32B5.1 RP11-572M11.2
RPL5P29 SDC4P AC005077.7 RP3-417G15.1 HSP90AB7P THAP12P9 UBBP1 UBBP3 RP11-722G7.1 DHX9P1 GFRAL RPS7P11 RP3-393P12.1 H4C12 FABP3P2 RP11-641A6.5 HNRNPA1P18 RPLP1P11 RPL17P51 WASF4P HSP90AA6P RP11-124D2.7 PAX4 ACTG1P21 RIOK3P1
RP3-406A7.3 RP11-471J7.1 AC099535.4 RP11-30M20.1 RPS4XP10 AC005795.1 HS6ST1P1 RP11-490K7.1 ST13P18 ALDOAP2 NPM1P6 PRR13P4 ABCF2P1 HSP90AB3P DAZAP2P1 RP11-514O12.4 RP1-130L23.1 RP11-166J22.1 H3-5 CTD-2122P11.1 RP1-182O16.1 RP1-136J15.5 UBBP4 RP11-161H23.10 TUBB8
EEF1A1P7 CHCHD3P3 RPS4XP3 RP11-524L6.2 AC104076.2 RP13-75G22.1 AC068137.13 LST1 RP11-343B5.1 RP11-204K16.1 RP6-218J18.2 GOT2P2 AF131215.1 RP11-585F1.8 SLC25A5P8 RP4-570O12.2 ARL6IP1P1 RP11-154D3.1 CACNG3 SEPTIN7P8 RP11-229A12.2 PTMAP8 RP11-123M21.2 AC108039.1 RPSAP28
RPL35P5 RP4-803A2.1 HSPA1L RP11-77P16.1 HNRNPA1P46 HNRNPH1P3 RP11-51O6.1 RP11-147K6.2 HMGN2P22 RP11-96C23.12 OR7A17 RP11-396C23.3 TMED10P1 SUPT20HL2 TAC4 RPL17P20 CYCSP29 PAX1 RP11-438L7.3 COPS5P1 CTD-2200P10.1 COX11P1 SDAD1P2 COX6CP16 HLA-F
BTBD6P1 RPS23P7 AKAP17BP RP11-746M1.8 SUCLA2P3 CTC-512J14.7 RP11-241J12.3 RP11-759L5.2 POTEJ KCNA4 HNRNPH1P2 RP11-804H8.5 AC017079.3 HNRNPKP1 ARL2BPP2 TNPO1P3 CTB-85P21.1 RPSAP11 EIF4A1P10 RP11-538P18.1 DNAJB1P1 HNRNPA1P64 RP11-215P8.1 CACNG2 ACTG1P9
RP11-129H15.4 RPL4P4 FAM9A ACTR3P3 RP11-814E24.1 RPS15AP9 PTP4A1P2 ANP32BP3 RP11-411B10.5 CTD-2179L22.1 RPL7P5 RPL21P6 SSX13P RPS7P6 MTND5P29 CTA-714B7.4 RP11-252I13.1 RANP4 PTMAP2 EEF1B2P2 RP11-666O2.5 AC092573.2 RPS4XP6 RP11-829H16.2 RP13-347D8.1
AC114755.4 PTGES3P1 AC079305.5 RPL36AP6 RP11-347H15.2 AC111200.7 RP5-837J1.1 MTND3P19 RP11-110J1.2 RPL18P13 RP11-555H23.1 RP3-432I18.1 RP11-307I14.2 AC007238.1 ALDOAP1 RP11-274B18.3 RP11-313E4.1 RP11-329A14.2 AL596220.1 TLK1P1 RP11-672L10.5 PGAM1P2 RBM8B RP4-580O19.2 RPL29P24
BTBD10P1 XTBD1P1 ACTBP11 RPL7P57 RP6-29D12.3 GOLM2P1 UROC1 GLDCP1 HSP90AB6P RP11-305L7.5 BTF3L4P3 RP11-676M6.1 AC009413.2 RPL19P14 AC079112.1 USP8P1 PFN1P11 ATP5F1BP1 RP11-680L20.1 RP11-37J13.1 RP11-126D17.1 HNRNPA1P43 RP11-641C17.1 RP11-480I12.2 TECRP2
VDAC1P5 NPM1P43 RANP3 RP11-434I12.5 RP11-92C4.4 PHOX2A DMRTC1B RPL10P1 COP1P1 RP11-369G6.2 C9orf152 NDUFB5P1 KB-1205A7.1 RPS4XP17 R3HDM2P2 RPL24P4 NDUFB9P2 AFG3L2P1 RP3-437C15.1 SBF1P1 FOXN3P1 EEF1A1P17 OLA1P1 EIF4BP7 DPH3P1
RPL7AP38 RP11-286H14.4 SSX2B RPS16P9 EEF1B2P6 RP11-164H5.1 RPS4XP19 ELL2P1 BNIP3P1 HMGB1P17 HSPA8P14 RP11-1109M24.13 RNF103-CHMP3 RP11-956A19.1 NPM1P8 EEF1A1P27 PPP2R2DP1 RP11-543E8.2 PEBP1P2 HNRNPA3P1 RPL7AP66 RPS17P2 VTI1BP1 RPSAP25 MT1P3
